Organism: Homo sapiens
Source: Enrichr library GeDiPNet 2023
Set type: genes associated with a disease
Resource: http://gedipnet.bicnirrh.res.in/

Genes (17):
CDK5, CRPPA, CTNNA2, DAG1, DCX, FKRP, FKTN, KIF2A, LAMB1, LARGE1, NDE1, PAFAH1B1, POMT1, POMT2, TMTC3, TUBA1A, TUBG1

Gene set: Agyria
